Structure: tail hypodermis
Species: Caenorhabditis elegans
Database: WormBase anatomy annotations
Description: hypodermis making up the tail.
Identifier: WBbt:0006978
Parent terms: is a hypodermis; part of tail
Child terms with annotated genes: hyp11 (588); hyp10 (292); hyp9 (91); hyp8 (705)

Genes expressed here (23):
- aakb-1 (5'-AMP-activated protein kinase subunit beta-1): WBPaper00044832
- acc-2 (Acetylcholine-gated chloride channel subunit acc-2): uncertain, WBPaper00060815
- alg-1 (Protein argonaute-1): WBPaper00040911
- alg-2 (Protein argonaute-1): WBPaper00040911
- C06G1.1 (Lipid-binding serum glycoprotein C-terminal domain-containing protein): WBPaper00045871 | enriched, WBPaper00065841
- daf-16 (Forkhead box protein O): WBPaper00053763
- fln-2 (Calponin-homology (CH) domain-containing protein;Filamin-A;ZM domain-containing protein): WBPaper00064078
- gmap-1 (GM2 Activator Protein family member): WBPaper00064675
- lin-44 (Abnormal cell lineage protein 44): WBPaper00043969 | enriched, WBPaper00061340; WBPaper00065841
- mig-14 (Protein wntless homolog): WBPaper00045530
- mir-51 (ncRNA): WBPaper00036127
- nhr-25 (Nuclear hormone receptor family member nhr-25): WBPaper00035069
- nsy-4 (Clc-like protein): WBPaper00028384 | enriched, WBPaper00061340
- pcbd-1 (Putative pterin-4-alpha-carbinolamine dehydratase): WBPaper00044605; WBPaper00046585 | enriched, WBPaper00061340
- pkc-3 (Protein kinase C-like 3): WBPaper00002989
- plr-1 (putative E3 ubiquitin-protein ligase plr-1): WBPaper00044679
- sma-9 (Transcription factor sma-9): WBPaper00041419
- snf-3 (Sodium- and chloride-dependent betaine transporter): WBPaper00044443
- str-250 (Seven TM Receptor): WBPaper00053510
- str-31 (Seven TM Receptor): WBPaper00053510
- str-52 (7TM_GPCR_Srx domain-containing protein): WBPaper00053510
- tomm-40 (Mitochondrial import receptor subunit TOM40 homolog): WBPaper00038075
- yap-1 (Yes-associated protein homolog 1): WBPaper00041976

Genes expressed here: WBPaper00036040 (4):
- T26E3.4 (RWD domain-containing protein)
- dre-1 (F-box domain-containing protein;F-box protein dre-1)
- F42A10.5 (Protein CDV3 homolog)
- Y43F8B.2 (GSKIP domain-containing protein)

Genes expressed here: enriched, WBPaper00061340; WBPaper00065841 (73):
- Y71G12B.25 (MFS domain-containing protein;Major facilitator superfamily (MFS) profile domain-containing protein)
- mua-6 (Intermediate filament protein ifa-2)
- C52G5.2 (THAP4-like heme-binding beta-barrel domain-containing protein)
- agmo-1 (Alkylglycerol monooxygenase)
- C02F4.4 (uncharacterized protein)
- dbd-19 (DB domain-containing protein)
- ptr-4 (SSD domain-containing protein)
- lon-8 (Protein lon-8)
- Y102A11A.5 (MliC domain-containing protein)
- wrt-2 (WaRThog (hedgehog-like family))
- M03F4.6 (EB domain-containing protein)
- C01A2.2 (uncharacterized protein)
- ZK154.1 (Apple domain-containing protein)
- dbd-3 (DB domain-containing protein)
- T19C3.2 (uncharacterized protein)
- T06A4.3 (Peptidase M14 domain-containing protein;ShKT domain-containing protein)
- mup-4 (Transmembrane matrix receptor MUP-4)
- lpr-7 (Lipocalin domain-containing protein)
- T16G1.2 (Conserved secreted protein)
- dbd-8 (DB domain-containing protein)
- F44E2.4 (LDL receptor domain-containing protein)
- spp-13 (Saposin B-type domain-containing protein)
- sym-1 (Leucine-rich repeat-containing protein let-4)
- wrt-9 (WaRThog (hedgehog-like family))
- dpy-5 (Cuticle collagen dpy-5)
- amdh-1 (putative imidazolonepropionase)
- sma-1 (Spectrin beta chain)
- F01G10.10 (BPI2 domain-containing protein)
- lips-3 (Lipase)
- clec-180 (C-type lectin domain-containing protein 180)
- grl-7 (Ground-like domain-containing protein)
- sqt-3 (Collagen triple helix repeat protein;Cuticle collagen 1)
- Y55B1BL.1 (uncharacterized protein)
- tag-297 (ShKT domain-containing protein)
- mlt-9 (MAM domain-containing protein)
- mlt-11 (Papilin)
- uroc-1 (putative urocanate hydratase)
- best-14 (Bestrophin homolog 14)
- mlt-8 (uncharacterized protein)
- ZK180.5 (Glycine-rich cell wall structural protein 1.8-like;Prion-like-(Q/N-rich)-domain-bearing protein)
- haly-1 (Histidine ammonia-lyase)
- F33D4.6 (DUF4794 domain-containing protein;aECM cysteine-cradle domain-containing protein)
- ptr-1 (SSD domain-containing protein)
- C01C10.2 (MYM-type domain-containing protein)
- grl-5 (Ground-like domain-containing protein)
- sups-1 (SUppressor of Pkc-3 (pkc-3) Sterility)
- C02F5.14 (MBL fold metallo-hydrolase)
- C02E7.6 (uncharacterized protein)
- F46C3.6 (uncharacterized protein)
- cpn-2 (Calponin-homology (CH) domain-containing protein;Transgelin)
- hhat-1 (Protein-cysteine N-palmitoyltransferase HHAT)
- F15B9.8 (Beta/gamma crystallin 'Greek key' domain-containing protein)
- grl-15 (Ground-like domain-containing protein)
- R12E2.15 (uncharacterized protein)
- F32D8.7 (BPTI/Kunitz inhibitor domain-containing protein)
- cut-2 (Cuticlin 2)
- grl-16 (Ground-like domain-containing protein)
- ram-2 (Nematode cuticle collagen N-terminal domain-containing protein)
- C15C6.1 (uncharacterized protein)
- bus-24 (Post-GPI attachment to proteins factor 2-like)
- C18D11.1 (uncharacterized protein)
- C14B9.3 (uncharacterized protein)
- F01D5.6 (TPM domain-containing protein)
- acn-1 (Inactive angiotensin-converting enzyme-related protein)
- bus-5 (dTDP-D-glucose 4,6-dehydratase)
- H42K12.3 (Apple domain-containing protein)
- abu-13 (Activated in Blocked Unfolded protein response)
- Y57G11C.31 (Nucleotide-diphospho-sugar transferase domain-containing protein)
- F41F3.3 (uncharacterized protein)
- acdh-6 (putative acyl-CoA dehydrogenase 6)
- mab-7 (Protein male abnormal 7)
- noah-1 (uncharacterized protein)
- C26B9.3 (uncharacterized protein)

Genes expressed here: enriched, WBPaper00061340 (224):
acbp-3, acs-20, atf-8, B0205.4, B0365.9, B0454.8, B0554.4, blmp-1, bus-18, C01B10.11, C01F1.5, C01G6.9, C02F5.5, C06C3.10, C06C3.4, C06E7.88, C07A9.12, C07E3.10, C09B9.85, C09F12.2, C17F4.2, C18D4.12, C26B9.2, C26B9.7, C28H8.8,
C29E4.15, C33B4.2, C44B9.3, C44C10.9, C44E12.1, C48E7.1, C50D2.1, C55A6.12, cbn-1, ceeh-1, clc-5, clc-6, cle-1, clec-197, clec-230, clec-78, col-116, col-121, col-141, col-153, col-165, col-64, col-76, cpin-1, crmb-1,
ctg-1, cut-6, cuti-1, dbd-18, dbd-2, dbd-4, dos-2, dpy-1, dpy-10, dpy-14, dpy-17, dpy-2, dpy-3, dpy-7, drh-1, dsl-6, dyf-4, egg-6, elo-4, elt-3, exl-1, F07C3.3, F07G6.8, F18C5.5, F18E9.3,
F25D1.3, F26G1.2, F28C6.5, F30A10.2, F31C3.6, F31D4.5, F32D8.3, F35B3.7, F36H5.10, F38A6.4, F41E6.12, F45D3.3, F46F11.7, F46F2.3, F47D12.6, F47H4.2, F48F7.3, F49F1.10, F49F1.18, F52E1.5, F53A10.2, F55D12.2, F56C3.8, F57B9.1, far-3,
far-5, fmo-4, gfrp-1, glam-3, glf-1, grl-10, grl-22, gtnt-36, H12D21.10, H31G24.1, H40L08.2, hsp-25, hum-4, hum-6, ifa-3, K01A2.5, K02E10.4, K02E7.1, K03H9.3, K08B12.1, K09G1.1, klf-2, let-653, lfe-2, lgc-22,
lips-10, lpr-1, lpr-3, lpr-4, lpr-5, lpr-6, M03B6.3, mam-2, mam-3, mctp-1, mlt-7, mltn-9, mtre-1, nab-1, nhr-23, nhx-9, nlp-33, npr-42, osm-8, osr-1, pal-1, pfn-2, pho-7, pqn-36, pqn-83,
psa-3, ptc-3, ptr-25, qdpr-1, R01H10.4, R03A10.5, R05D3.9, R06A10.1, R07B1.13, R09A8.5, R09H10.6, R12C12.5, R148.5, rege-1, rga-2, rhgf-2, rml-3, scl-27, smoc-1, smp-2, spe-27, spia-1, srm-1, srsx-35, strm-1,
swip-10, T05C1.3, T07F12.1, T09F5.1, T13C5.3, T19B10.2, T19C4.1, T21D12.12, T26C12.1, txdc-12.2, ugt-45, ugt-60, ugt-66, unc-23, vab-19, vab-7, vap-2, vglu-2, W03D8.11, W06A11.1, W07A12.4, W09D6.5, W09G12.10, wrt-10, wrt-8,
Y102A11A.2, Y110A7A.15, Y116F11B.2, Y11D7A.5, Y22D7AL.9, Y38A10A.2, Y38H6C.16, Y41D4B.6, Y46G5A.34, Y46G5A.38, Y47D9A.1, Y50D7A.13, Y54G2A.28, Y54G2A.76, Y57G7A.11, Y6D1A.2, Y73E7A.8, Y73F8A.23, ZC123.1, ZC434.3, ZC449.2, zig-3, zipt-17, ztf-30

Genes expressed here: enriched, WBPaper00065841 (309):
col-10, lon-1, F43G6.4, slc-17.9, col-88, B0222.5, inx-12, pept-2, col-144, hog-1, Y106G6E.1, lec-8, T19A5.3, col-58, cyp-42A1, srlf-1, suro-1, inx-13, F44F4.3, swt-5, F53H4.3, C04F12.16, nas-30, col-180, R07E3.6,
pat-12, best-1, W02F12.8, pqn-37, epic-1, F17H10.2, cnc-10, col-162, lgc-21, Y58A7A.2, col-90, col-38, F56D3.1, H10E21.4, F13D11.4, F45D3.4, col-107, col-73, col-34, rol-8, R02E4.3, fasn-1, Y106G6E.3, D2030.12, col-138,
col-71, rol-1, H13N06.2, abu-12, C02E7.7, lrp-1, ifa-1, ZK353.2, dbd-13, lact-8, E01G4.6, H03E18.1, best-24, B0034.1, col-65, H23N18.5, F53B3.5, qua-1, B0393.5, Y4C6B.2, Y47D7A.13, col-3, dbd-17, col-115, col-155,
T25G12.11, C23H4.8, col-166, nlp-30, vab-23, R74.2, col-130, col-48, B0410.3, F53F1.4, F33A8.7, gtnt-16, C11E4.7, gmap-3, twk-22, Y105C5A.8, F41C3.11, col-79, K11G9.5, fbn-1, lips-9, Y43C5A.3, cut-4, Y48G8AL.16, col-120,
T06D8.10, tyr-6, F45E4.5, pept-3, col-173, Y37A1A.3, mua-3, ptr-8, irld-6, B0403.5, epic-3, W03F9.11, col-12, sqt-1, ZK930.2, bli-2, wrt-6, sqt-2, ZK180.6, ZK84.1, sta-2, B0361.9, F28H7.8, col-167, C30H6.5,
col-117, twk-1, subs-4, cutl-20, mlt-10, C50F4.8, C16B8.3, C39E9.8, Y22D7AL.6, col-49, K02E11.10, C26F1.1, let-805, col-109, pugs-11, F13D12.3, skpo-3, col-97, nspg-1, acp-6, aagr-4, Y73B6BL.44, C06E7.4, col-133, nlp-34,
rhy-1, dcar-1, col-145, AC3.5, col-113, col-63, D2023.1, T08B1.4, col-14, col-60, F36H9.5, col-41, ifb-1, col-110, itr-1, col-169, T06G6.6, ptr-11, col-111, Y46H3A.4, F59E11.7, adt-2, C39E9.7, F21A3.3, F44A2.3,
lin-46, Y53F4B.27, F53A9.7, col-161, F53A9.8, C39B5.5, cpg-22, col-118, crim-1, bed-3, dpy-6, Y48G8AL.12, ptr-18, F35C11.6, K01D12.9, ceh-6, grl-4, bli-6, cpg-7, F55H12.4, K09H9.5, pana-1, twk-47, lon-3, Y47D7A.11,
spig-16, F13B6.1, F53B3.6, txdc-12.1, col-175, C09F5.1, gpx-5, col-154, ttr-20, ptr-3, K09H9.8, col-104, lec-6, egl-5, lips-7, cnc-1, F46C8.8, C30F12.5, col-77, R07E5.4, E04F6.8, col-150, abcx-1, col-156, T25G12.3,
nas-38, grd-6, cdh-9, T01D3.3, Y7A9A.79, brp-1, C27A7.5, F59E11.6, T14A8.2, F33D11.16, adt-3, C49H3.16, pah-1, F21G4.1, cysl-3, T01B7.13, best-17, col-13, dpy-13, C54E10.11, col-91, Y18H1A.9, adt-1, F37C4.6, cyp-13A2,
phy-2, col-125, dpy-4, col-182, T17H7.7, bus-4, fkb-4, ptr-23, C18D11.6, Y47D7A.15, ptr-14, clec-1, nlp-29, zipt-2.2, egl-20, Y15E3A.4, dbd-15, R12E2.14, cnc-8, spig-17, spin-1, F14F9.8, epic-2, ZK795.6, rol-6,
ptr-16, T21C9.9, ptr-6, col-168, ham-1, scav-2, F53A9.6, wrt-4, dex-1, F55B11.4, C35A5.11, klf-3, dhs-5, cest-24, che-14, nlp-28, dbd-5, col-17, nlp-27, col-170, oac-46, grdn-1, F47B10.5, bli-1, ZK1025.3,
Y59E9AL.4, col-157, F10D11.6, cdh-3, R12E2.7, F58E6.13, oac-29, nlp-25, F47E1.2

Further genes annotated to more specific terms (292):
ceh-41, unc-73, Y32G9B.1, B0507.6, lin-26, col-89, R08A2.5, H10E21.1, pqn-35, ZC449.5, paqr-3, irx-1, mir-241, T01B6.1, ptr-15, K04G2.7, mir-785, nas-13, C02B8.12, aqp-2, vav-1, Y54F10AM.6, nhr-55, T01B10.5, ceh-14,
Y65A5A.1, pugs-8, F29G6.1, ttr-11, fkb-7, Y105E8A.13, C16B8.2, col-186, Y47G6A.21, C25E10.5, F35H8.2, ins-13, tmem-184, nex-3, srr-1, ceh-30, mir-41, acs-3, dbd-9, sem-4, mir-359, nas-36, dkf-1, sssh-1, fshr-1,
mir-44, ten-1, rips-1, daf-3, Y45F10D.14, F58H1.5, mir-47, dbd-14, R11D1.13, cutl-29, cri-2, F36H1.11, F41D9.2, gst-35, Y52B11A.8, dmd-3, pepm-1, igcm-1, obr-1, glb-1, Y46H3C.7, noah-2, F43C9.2, lon-2, hil-7,
C15F1.2, spig-12, hpl-1, ndg-4, F26D2.3, sys-1, eat-20, lgc-27, ceh-43, F57F5.3, lbp-1, mir-245, grl-18, unc-115, nas-7, C17G10.7, F26F12.5, mir-35, cki-1, nas-33, tth-1, M03E7.2, H14N18.4, ram-5, lin-29,
C36B7.5, sur-5, col-68, grl-26, F53E10.1, snf-12, R02F11.9, F59F5.7, nhr-206, dmd-10, phlp-2, mir-230, hlh-14, col-177, D1022.5, hpo-36, lipl-6, mir-53, F56B3.2, rhr-1, nrf-6, K02G10.15, ZK669.3, C01H6.4, Y46G5A.29,
npax-3, mir-235, wrt-1, ltd-1, abch-1, C35A11.2, C34D1.4, mfb-1, R102.11, T20F5.4, cutl-17, cdc-42, ifbp-1, zmp-5, vab-9, let-522, nhr-87, inx-11, grd-16, rig-4, grl-12, T05A7.7, mab-23, anr-29, smp-1,
C34C12.6, lin-4, T13C2.2, clec-139, gad-3, daf-4, daam-1, F15B9.11, ubc-12, spi-1, mam-5, ptr-10, dbd-7, Y110A7A.21, dhs-23, mir-238, grd-12, R03H10.2, Y46H3C.5, mam-8, W02F12.2, cpg-23, smf-3, gpx-6, K09E2.3,
cyp-34A1, ceh-88, lit-1, hst-3.2, ace-2, dpy-31, mboa-1, nhr-41, C45G9.12, gst-21, F55H12.3, nipi-4, Y47D3A.32, C11H1.9, rdy-2, Y18D10A.23, idpp-14, elf-1, col-174, F09E10.1, C05D9.4, acdh-2, mec-5, mir-57, bus-10,
Y40B10A.9, ptr-2, Y57G11A.4, mom-2, kin-15, F09A5.2, cutl-21, cpz-1, mir-46, grh-1, lin-42, col-33, ptr-17, mltn-13, mir-788, tir-1, flp-2, T04C12.11, R03H10.1, gmap-2, Y26E6A.3, mir-42, mir-79, col-105, F46G11.2,
dhs-16, sma-3, col-61, nhr-208, C05C8.7, cutl-4, C16E9.1, nxnr-1, K08E5.5, F39D8.3, W04C9.8, nob-1, daf-6, let-7, jud-4, sru-27, C30G12.4, sem-2, F48C5.2, nssp-16, dsl-7, ptr-20, rncs-1, Y38H6A.5, cutl-28,
mab-3, F18E9.4, pugs-4, nas-37, nhr-50, btbd-10, arl-1, gst-30, ZC443.1, apl-1, gst-19, piki-1, C08G9.2, col-69, ceh-37, mir-231, let-4, glp-1, mir-237, nhr-57, F57G12.2, peb-1, ztf-16, twk-5, hcp-3,
F56F3.7, F08G2.8, cutl-24, cutl-8, K12G11.6, C11H1.5, R05G9R.1, M03A8.3, mir-71, atf-2, ugt-55, cutl-9, nud-2, vha-17, best-22, mir-84, php-3
